Organism: Gallus gallus
Source: miRDB v6.0
Method: targets predicted by MirTarget, scored from 50 to 100; a score above 80 is most likely real

Predicted targets, score 80 to 90 (62):
ADPRM AGPAT5 ANKFY1 ARL11 ATG4B BAG3 BICDL1 BOD1 C6orf62 C9orf40 CAPSL CARMIL1 CUL1 DGKQ DPP9 EIF2AK4 EPHX1 FAM126A GALNT12 GID8 GLS2 GPR12 HAPLN1 HAVCR HDAC9
HS3ST3A1 ISL1 IVD KDM4A LEMD2 LSM11 LSM14A MEX3A MSL2 NCOA1 NET1 NFILZ NIPAL2 NKAIN4 NOPCHAP1 NUCB2 PAK1IP1 PARG PLEKHA8 POLDIP2 PPIL4 RANBP3 RNF44 RTF1 S100B
SCOC SEPTIN2 SERINC5 SKI SLC35E1 SLCO2A1 SMCR8 TSTD1 TXLNG UGCG WSCD1 ZNF704

Predicted targets, score 90 to 100 (29):
ATP9B BCL7A C1orf146 CBX7 CHDH CREB1 DDX28 DNAAF9 ELFN1 FOXK1 GORAB GTF2A1 IGDCC3 KCNA4 KLF6 LIG3 METTL11B PDIK1L PIK3R3 PITPNM2 SCARB2 SDR16C5 SHISA1 SLC12A4 SLC6A20
TMEM132B UBE2N YWHAG ZNF608

Transcript models since retired from RefSeq, score 80 or more (22):
XM_003641916, XM_004937316, XM_004944170, XM_004945565, XM_004949695, XM_015276165, XM_015276166, XM_015277514, XM_015277555, XM_015279752, XM_015280597, XM_015281434, XM_015281439, XM_015286046, XM_015287209, XM_015287800, XM_015288288, XM_015288829, XM_015289832, XM_015291206, XM_015293332, XM_421376

microRNA: gga-miR-1727
